exon-exon junction complex
Xenopus tropicalis, Gene Ontology annotations

A multi-subunit complex deposited by the spliceosome upstream of messenger RNA exon-exon junctions. The exon-exon junction complex provides a binding platform for factors involved in mRNA export and nonsense-mediated mRNA decay.

Identifier: GO:0035145
Synonyms: EJC; exon junction complex
Parent terms: is a nuclear protein-containing complex
Aspect: cellular component
Evidence codes: IBA biological aspect of ancestor; IEA electronic annotation; ISS sequence or structural similarity

Genes annotated directly (5):
- casc3 (CASC3, exon junction complex subunit): part of, IEA; IBA
- magoh (mago homolog, exon junction complex subunit): part of, IEA; IBA
- pym1 (PYM homolog 1, exon junction complex associated factor): part of, ISS
- rbm8a (RNA binding motif protein 8A): part of, IBA
- upf2 (UPF2, regulator of nonsense mediated mRNA decay): part of, IBA
